Organism: Homo sapiens
Source: Harmonizome dataset CTD Gene-Chemical Interactions
Set type: chemical
Association: gene-chemical associations by manual literature curation
Measurement: association by literature curation

Genes (8):
IL1A ICAM1 IFNG TNFRSF4 TNF ABCB11 CSF2 IL2RA

Gene set: pimecrolimus
Link: http://ctdbase.org/detail.go?type=chem&acc=C117268
